negative regulation of neural crest formation
Gallus gallus, Gene Ontology annotations

Any process that decreases the rate, frequency, or extent of neural crest formation. Neural crest formation is the formation of the specialized region of ectoderm between the neural ectoderm (neural plate) and non-neural ectoderm. The neural crest gives rise to the neural crest cells that migrate away from this region as neural tube formation proceeds.

Identifier: GO:0090301
Parent terms: is a negative regulation of epithelial to mesenchymal transition; is a regulation of neural crest formation
Regulates: negatively regulates neural crest formation
Aspect: biological process
Evidence codes: IMP mutant phenotype

Genes annotated directly (1):
- TSPAN18 (tetraspanin 18): involved in, IMP PMID:23418345
